Gene list: MP:0001413 abnormal response to new environment
Species: Mus musculus
Database: Enrichr library MGI Mammalian Phenotype 2017
Set type: genes associated with a phenotype

Genes (26):
- Nipal3 (NIPA-like domain containing 3)
- Slc18a2 (solute carrier family 18 (vesicular monoamine), member 2)
- Mybpc3 (myosin binding protein C, cardiac)
- Clcn3 (chloride channel, voltage-sensitive 3)
- Gtf2ird1 (general transcription factor II I repeat domain-containing 1)
- Chrnb2 (cholinergic receptor nicotinic beta 2 subunit)
- Opa1 (OPA1, mitochondrial dynamin like GTPase)
- Vdr (vitamin D (1,25-dihydroxyvitamin D3) receptor)
- C12ORF10
- Shank3 (SH3 and multiple ankyrin repeat domains 3)
- Oprl1 (opioid receptor-like 1)
- Pbx3 (pre B cell leukemia homeobox 3)
- Slc4a10 (solute carrier family 4, sodium bicarbonate cotransporter-like, member 10)
- Htr2c (5-hydroxytryptamine (serotonin) receptor 2C)
- Prmt8 (protein arginine N-methyltransferase 8)
- Chl1 (cell adhesion molecule L1-like)
- Clock (clock circadian regulator)
- Abcd4 (ATP-binding cassette, sub-family D member 4)
- Cyb561 (cytochrome b-561)
- Gnas (GNAS complex locus)
- Apoe (apolipoprotein E)
- Chrna4 (cholinergic receptor, nicotinic, alpha polypeptide 4)
- Ifng (interferon gamma)
- Slc6a4 (solute carrier family 6 (neurotransmitter transporter, serotonin), member 4)
- Apba2 (amyloid beta precursor protein binding family A member 2)
- Gria1 (glutamate receptor, ionotropic, AMPA1 (alpha 1))
